Organism: Homo sapiens
Source: miEAA, GO Annotations indirect mature

microRNAs (3):
- hsa-miR-335-5p
- hsa-miR-186-3p
- hsa-miR-590-3p

microRNA set: phenylalanine 4-monooxygenase activity (GO:0004505)
